Set: intrinsic component of the cytoplasmic side of the plasma membrane
Species: Homo sapiens
Database: Harmonizome dataset GO Cellular Component Annotations
Description: The component of a plasma membrane consisting of gene products and protein complexes that have some covalently attached part (e.g. peptide sequence or GPI anchor) which is embedded in the cytoplasmic side of the plasma membrane only. (Gene Ontology, GO_0031235)
Link: http://amigo.geneontology.org/amigo/term/GO:0031235
Set type: cellular component
Association: gene-cellular component associations from curated gene annotations
Measurement: association by literature curation

Genes (14):
- DAB2IP (DAB2 interacting protein)
- MIEN1 (migration and invasion enhancer 1)
- NF1 (neurofibromin 1)
- NPHS2 (NPHS2 stomatin family member, podocin)
- RASA1 (RAS p21 protein activator 1)
- RASA2 (RAS p21 protein activator 2)
- RASA3 (RAS p21 protein activator 3)
- RASA4 (RAS p21 protein activator 4)
- RASAL1 (RAS protein activator like 1)
- RASAL2 (RAS protein activator like 2)
- RASAL3 (RAS protein activator like 3)
- SPTA1 (spectrin alpha, erythrocytic 1)
- SPTB (spectrin beta, erythrocytic)
- SYNGAP1 (synaptic Ras GTPase activating protein 1)
